microRNA set: pristanate-CoA ligase activity (GO:0070251)
Species: Mus musculus
Database: miEAA, GO Annotations indirect mature

microRNAs (2):
- mmu-miR-501-5p
- mmu-miR-362-5p
